Gene list: PMC10361959-41419 2023 5985 MOESM1 ESM.pdf-221-RBPJ RBPJ
Species: Homo sapiens
Database: Enrichr library Rummagene transcription factors
Study: PMC10361959
Set type: gene sets mined from supplementary tables of open-access papers
Resource: https://rummagene.com/

Genes (13):
- AFF1 (ALF transcription elongation factor 1)
- CLDN24 (claudin 24)
- COPS4 (COP9 signalosome subunit 4)
- ELMOD2 (ELMO domain containing 2)
- FBXO8 (F-box protein 8)
- GRXCR1 (glutaredoxin and cysteine rich domain containing 1)
- HSD17B13 (hydroxysteroid 17-beta dehydrogenase 13)
- PPEF2 (protein phosphatase with EF-hand domain 2)
- RBPJ (recombination signal binding protein for immunoglobulin kappa J region)
- SCARB2 (scavenger receptor class B member 2)
- STOX2 (storkhead box 2)
- TMEM150C (transmembrane protein 150C)
- TRMT10A (tRNA methyltransferase 10A)
